basal lamina
Homo sapiens, Harmonizome dataset GO Cellular Component Annotations 2015

A thin sheet of proteoglycans and glycoproteins, especially laminin, secreted by cells as an extracellular matrix. (Gene Ontology, GO_0005605)

Link: http://amigo.geneontology.org/amigo/term/GO:0005605
Set type: cellular component

Genes (16):
ACHE, AGRN, AMTN, ANG, COL4A4, COL4A5, COLQ, DLG1, ENTPD1, ENTPD2, FN1, HSPG2, LAMA4, LAMA5, LAMB2, NID1
